Cmtm6
Mus musculus, miEAA, miRTarBase mature

microRNAs (11):
- mmu-miR-331-3p
- mmu-miR-185-5p
- mmu-miR-3473a
- mmu-miR-24-3p
- mmu-miR-5114
- mmu-miR-15a-5p
- mmu-miR-19b-3p
- mmu-miR-882
- mmu-miR-301b-3p
- mmu-miR-340-5p
- mmu-miR-124-3p
